GO term: cell cortex of cell tip
Species: Candida parapsilosis CDC317
Database: Gene Ontology annotations
Description: The region directly beneath the plasma membrane at the cell tip. The cell tip is the region at either end of the longest axis of a cylindrical or elongated cell.
Identifier: GO:0051285
Synonyms: cell cortex of cell end
Parent terms: is a cell cortex region; part of cell tip
Child terms with annotated genes: cell cortex of non-growing cell tip (2); cell cortex of growing cell tip (9)
Aspect: cellular component
Evidence codes: IEA electronic annotation

Genes annotated directly: located in, IEA (24):
- APM4 (Apm4p)
- ARP2 (actin-related protein 2)
- ARP3 (actin-related protein 3)
- BOI2 (Boi2p)
- CAS4 (Cas4p)
- CBK1 (serine/threonine protein kinase)
- CDC24 (Rho family guanine nucleotide exchange factor)
- CDC42 (Rho family GTPase)
- CPAR2_201560 (SNAP receptor)
- CPAR2_205920 (uncharacterized protein)
- CPAR2_206890 (uncharacterized protein)
- CPAR2_704020 (Arf family guanine nucleotide exchange factor)
- KIN2 (serine/threonine protein kinase)
- KIP2 (Kip2p)
- LRG1 (Lrg1p)
- MYO2 (myosin 2)
- MYO5 (myosin 5)
- PFY1 (profilin)
- RAS1 (Ras family GTPase)
- RGD1 (Rgd1p)
- ROM2 (Rho family guanine nucleotide exchange factor)
- RVS161 (amphiphysin-like protein)
- SEC2 (guanine nucleotide exchange factor)
- SEC6 (SNARE-binding exocyst subunit)

Further genes annotated to more specific terms (4):
FKS1 GLC7 RHO1 SEC8
